Gene set: cardiolipin metabolic process
Species: Homo sapiens
Database: Harmonizome dataset GO Biological Process Annotations 2015
Description: The chemical reactions and pathways involving cardiolipin, 1,3-bis(3-phosphatidyl)glycerol. (Gene Ontology, GO_0032048)
Link: http://amigo.geneontology.org/amigo/term/GO:0032048
Set type: biological process

Genes (13):
- CRLS1 (cardiolipin synthase 1)
- HADHA (hydroxyacyl-CoA dehydrogenase trifunctional multienzyme complex subunit alpha)
- HADHB (hydroxyacyl-CoA dehydrogenase trifunctional multienzyme complex subunit beta)
- LCLAT1 (lysocardiolipin acyltransferase 1)
- MECP2 (methyl-CpG binding protein 2)
- PGS1 (phosphatidylglycerophosphate synthase 1)
- PLA2G4A (phospholipase A2 group IVA)
- PLA2G6 (phospholipase A2 group VI)
- PTPMT1 (protein tyrosine phosphatase mitochondrial 1)
- SLC27A1 (solute carrier family 27 member 1)
- TAFAZZIN (tafazzin, phospholipid-lysophospholipid transacylase)
- TAMM41 (TAM41 mitochondrial translocator assembly and maintenance homolog)
- THEM5 (thioesterase superfamily member 5)
